AC011753.7
Homo sapiens, miEAA, NPInter mature

microRNAs (9):
hsa-miR-129-5p hsa-miR-876-5p hsa-miR-135b-5p hsa-miR-149-3p hsa-miR-3064-3p hsa-miR-670-5p hsa-miR-6504-3p hsa-miR-3167 hsa-miR-129-2-3p
